Organism: Homo sapiens
Source: DisGeNET, all sources
Class: Laboratory Procedure

Score 0.1 to 0.3 (16):
- AHR (aryl hydrocarbon receptor)
- KCNK3 (potassium two pore domain channel subfamily K member 3)
- LSP1 (lymphocyte specific protein 1)
- PCDH9 (protocadherin 9)
- PPARG (peroxisome proliferator activated receptor gamma)
- PPP3R1 (protein phosphatase 3 regulatory subunit B, alpha)
- TBX2 (T-box transcription factor 2)
- WNT2B (Wnt family member 2B)
- NUP93 (nucleoporin 93)
- CLASP1 (cytoplasmic linker associated protein 1)
- FKBP8 (FKBP prolyl isomerase 8)
- TFCP2L1 (transcription factor CP2 like 1)
- CHCHD3 (coiled-coil-helix-coiled-coil-helix domain containing 3)
- WDR72 (WD repeat domain 72)
- EML6 (EMAP like 6)
- HOTTIP (HOXA distal transcript antisense RNA)

Disease: Potassium measurement
UMLS: C0202194
